Gene set: Cushing Syndrome
Species: Homo sapiens
Database: Enrichr library DisGeNET
Set type: genes associated with a disease
Resource: https://www.disgenet.org

Genes (66):
- AVP (arginine vasopressin)
- REN (renin)
- GHRL (ghrelin and obestatin prepropeptide)
- AGTR1 (angiotensin II receptor type 1)
- SST (somatostatin)
- FH (fumarate hydratase)
- IL6 (interleukin 6)
- MED7 (mediator complex subunit 7)
- PDE8B (phosphodiesterase 8B)
- SSTR5 (somatostatin receptor 5)
- TXN (thioredoxin)
- CNC2 (Carney complex type 2, multiple neoplasia and lentiginosis)
- PDE11A (phosphodiesterase 11A)
- SP1 (Sp1 transcription factor)
- GH1 (growth hormone 1)
- CPA1 (carboxypeptidase A1)
- CYBB (cytochrome b-245 beta chain)
- HTR4 (5-hydroxytryptamine receptor 4)
- ACE (angiotensin I converting enzyme)
- CYP4F3 (cytochrome P450 family 4 subfamily F member 3)
- APRT (adenine phosphoribosyltransferase)
- SSTR2 (somatostatin receptor 2)
- RET (ret proto-oncogene)
- GSTA1 (glutathione S-transferase alpha 1)
- SERPINA1 (serpin family A member 1)
- AIRE (autoimmune regulator)
- GABRA6 (gamma-aminobutyric acid type A receptor subunit alpha6)
- PRKACA (protein kinase cAMP-activated catalytic subunit alpha)
- TSC22D3 (TSC22 domain family member 3)
- USP8 (ubiquitin specific peptidase 8)
- GIP (gastric inhibitory polypeptide)
- PRKACB (protein kinase cAMP-activated catalytic subunit beta)
- PRKAR1A (protein kinase cAMP-dependent type I regulatory subunit alpha)
- DRD2 (dopamine receptor D2)
- MEN1 (menin 1)
- CYP17A1 (cytochrome P450 family 17 subfamily A member 1)
- IL18 (interleukin 18)
- BCOR (BCL6 corepressor)
- IGF2 (insulin like growth factor 2)
- FASN (fatty acid synthase)
- LEP (leptin)
- GNAS (GNAS complex locus)
- NR3C1 (nuclear receptor subfamily 3 group C member 1)
- CYB5A (cytochrome b5 type A)
- ARMC5 (armadillo repeat containing 5)
- VWF (von Willebrand factor)
- UTS2 (urotensin 2)
- SLC8A1 (solute carrier family 8 member A1)
- MC2R (melanocortin 2 receptor)
- BGLAP (bone gamma-carboxyglutamate protein)
- KRT20 (keratin 20)
- CDH23 (cadherin related 23)
- HSD11B2 (hydroxysteroid 11-beta dehydrogenase 2)
- C1QL1 (complement C1q like 1)
- POR (cytochrome p450 oxidoreductase)
- POMC (proopiomelanocortin)
- AGT (angiotensinogen)
- LHCGR (luteinizing hormone/choriogonadotropin receptor)
- TXNIP (thioredoxin interacting protein)
- KCNJ5 (potassium inwardly rectifying channel subfamily J member 5)
- APC (APC regulator of Wnt signaling pathway)
- CXCL8 (C-X-C motif chemokine ligand 8)
- HSD11B1 (hydroxysteroid 11-beta dehydrogenase 1)
- CRH (corticotropin releasing hormone)
- RNU1-1 (RNA, U1 small nuclear 1)
- GIPR (gastric inhibitory polypeptide receptor)
